nucleobase-containing compound catabolic process
Homo sapiens, Harmonizome dataset GO Biological Process Annotations 2015

The chemical reactions and pathways resulting in the breakdown of nucleobases, nucleosides, nucleotides and nucleic acids. (Gene Ontology, GO_0034655)

Link: http://amigo.geneontology.org/amigo/term/GO:0034655
Set type: biological process

Genes (384):
DIS3L, MPG, APOBEC3H, UBE2N, CCNH, CYCS, RPL41, DIS3L2, PDE3A, RPL21, DNA2, UPP1, RPS28, AICDA, CASP3, LSM1, RNASE3, PELO, RNASEH2C, NANOS2, PPP2CA, PDE2A, THRAP3, MTPAP, LSM2,
ITPA, ENDOV, PRTFDC1, EXO1, RPS25, DNASE2, RPL29, RPS27A, RPL5, RBM8A, PABPC1, POLR2G, PDE4C, EXOSC4, NEIL3, RPS29, LSM4, RPL35A, AHCY, RPL23A, RAD9A, UPF2, OGG1, NEIL1, DNASE1L2,
PDE1A, GEN1, RAD1, MAGOH, ERN1, PDE4A, NT5C1A, TUT1, ETF1, MGAT1, ZFP36, PPP1R8, ZFP36L2, CTIF, ZHX2, PNPT1, RAD23B, DROSHA, MLH1, RPL7, RPS4X, RNPS1, RPL8, EXOSC9, MRE11,
APOBEC3G, RAD50, RPL36A, CSDE1, LSM5, RPL24, DCTPP1, EXOSC8, LIN28B, RPS5, EIF4A1, EXOSC7, ABCE1, RPL34, RPL11, RPS8, RPS2, PPP2R1A, CNOT12, NUDT1, RPS9, LSM6, NUDT12, RPS7, TUT7,
RNASEH2B, EDC3, MBD4, CNOT11, CNOT4, AIFM1, CDK7, CNOT6, MGME1, RPL10A, SMARCAD1, ZFP36L1, RPS12, DCP1B, MNAT1, UPB1, NT5M, RPS13, FEN1, EIF4E, RPLP1, TATDN3, RPL15, XRN1, XRN2,
NUDT16, ASPDH, FAN1, RPLP2, RPL36, POLD1, RPL23, EXOG, PYM1, CNOT10, RPL3L, CECR2, SUPV3L1, EIF4G1, MAPDA, DCP2, RPS11, EXOSC2, ENTPD3, EXOSC3, HINT1, RPS19, DUT, SETMAR, XRCC3,
RPS15A, SMG1, ADA, CNOT1, NT5C3A, TYMP, RPS14, RAD51C, SAMHD1, RNH1, NUDT7, RPL31, ENTPD1, RNASE2, GSPT2, H1-0, NBAS, RNASEH1, PDE8B, DHX34, GTF2H1, PDE4B, DICER1, TATDN1, DXO,
RPS17, RPL12, EXOSC1, CNP, ENPP4, EXOSC6, PDE5A, ERN2, RC3H1, RPS3A, RPL38, NCBP2, TREX1, PDE3B, NT5C, RPS24, PNP, PNRC2, NOCT, BLM, GALT, NTHL1, POLR2D, LSM3, RAD52,
DCLRE1C, ENDOG, RPL26L1, RPA3, PDE7B, RPL13A, AMPD3, PNKP, DFFB, KPNA1, RPL14, NT5E, PDE7A, NUDT18, PDE1B, PDE4D, APOBEC1, TATDN2, CASC3, RNASEH2A, EDC4, CDA, RPL13, SMUG1, SPO11,
ATM, DNASE1, APEX1, NUDT9, TREX2, MUS81, RPS21, NEIL2, EXOSC10, GTF2H3, SMG5, OAS2, APOBEC3C, ALKBH1, APTX, DERA, PABPC4, GTF2H4, UPF1, UPP2, LIN28A, SMG9, XDH, RPSA, RPL19,
RPS15, RPL4, ENTPD2, PDE11A, RBBP8, TENT2, APEX2, RPL39, EIF3E, NCBP1, RNASE6, PAIP1, CNOT9, AGO3, RPL35, RPS10, TENT4B, ISG20, EIF4A3, GPX1, MLYCD, GSPT1, RPL30, HMGB1, HMGA2,
KPNB1, RPS3, LIG1, RNASET2, NUDT3, DCPS, DNPH1, DNASE1L3, AGXT2, RPS23, RPL7A, PATL1, APOBEC3F, CNOT8, RPL32, APOBEC2, MEIOB, UPF3A, AGO1, ENPP3, GDA, PAN2, NUDT15, DNASE2B, EXOSC5,
ENTPD4, RPL27A, NT5C2, RPL37, RPA2, UBA52, DNASE1L1, DPYD, RPL6, RPL26, ERCC4, CNOT6L, ENPP1, SMG7, SLX4, PAN3, CAT, DDB2, MUTYH, FBH1, KHSRP, POP1, XPA, DCLRE1A, RPS27,
RPLP0, CNOT2, MTAP, TDG, ERI1, XPC, RPL37A, LSM7, DIS3, DPYS, EIF4B, RPS18, RPS16, RPL18A, CNOT7, HNRNPD, ZPR1, UBE2V2, HMGB2, EIF4A2, NUDT5, DDX6, CNOT3, EXO5, ERCC1,
ERCC3, APLF, UPF3B, SMG8, ADA2, PARN, DFFA, DEDD2, DDB1, PDE10A, RPS4Y1, RPA1, ERCC5, RPS20, AGO4, RPL10, RPS6, RPL3, NME1, PDE8A, ERCC2, ZRANB3, SMG6, RPL18, PPP2R2A,
TUT4, RPL9, RPL22, UNG, HPRT1, DCP1A, RPL27, RPL28, FOXL2
